sos
Homo sapiens, Harmonizome dataset GeneRIF Biological Term Annotations

Set type: biological term
Association: gene-biological term associations from literature-supported statements describing functions of genes
Measurement: association by literature curation

Genes (16):
- EZR (ezrin)
- GRB2 (growth factor receptor bound protein 2)
- GSTM1 (glutathione S-transferase mu 1)
- HIF1A (hypoxia inducible factor 1 subunit alpha)
- HRAS (HRas proto-oncogene, GTPase)
- IL1A (interleukin 1 alpha)
- IL1B (interleukin 1 beta)
- IL1RN (interleukin 1 receptor antagonist)
- MSN (moesin)
- MTHFR (methylenetetrahydrofolate reductase)
- NSD1 (nuclear receptor binding SET domain protein 1)
- PLD2 (phospholipase D2)
- RDX (radixin)
- SOS1 (SOS Ras/Rac guanine nucleotide exchange factor 1)
- TPMT (thiopurine S-methyltransferase)
- VEGFC (vascular endothelial growth factor C)
